ME1
Homo sapiens, Harmonizome dataset CCLE Cell Line Gene CNV Profiles

disease: hybridoma (Cell Line Ontology, CLO_0007654)

Set type: cell line
Association: gene-cell line associations by copy number variation of gene across cell lines
Measurement: copy number variation by microarray

High copy number (658):
CHST11, MIR548I3, HOMER2, VPS37A, MTMR7, SLC7A2, CNOT7, FGF20, ZDHHC2, MICU3, REXO2, RBM7, NXPE4, NXPE1, HYLS1, PUS3, DDX25, PATE4, STT3A, ACRV1, CHEK1, PATE1, PATE2, EI24, FEZ1,
PATE3, CDON, KIRREL3-AS2, NXPE2, IGSF9B, MIR4697, MIR100, MIRLET7A2, NNMT, C11orf71, BLID, B3GAT1, MIR125B1, MIR100HG, B3GAT1-DT, LOC100128239, ACAD8, THYN1, JAM3, NCAPD3, RPUSD4, TMEM218, HEPACAM, HEPN1, ROBO4,
ROBO3, GSEC, SIRAL1, SRPRA, FOXRED1, TIRAP, DCPS, CCDC15, MIR3167, KIRREL3-AS3, SORL1, SPATA19, SFMBT1, SNX19, TBCEL, OR8D4, OR6X1, OR4D5, OR6T1, OR8B4, OR6M1, TMEM225, OR10S1, OR10G7, OR8B3,
OR10G8, OR10G4, OR8B2, OR8D2, OR10G9, OR8G1, OR8G5, VWA5A, OR8D1, OR8B8, FYRD1, PANX3, SPA17, SIAE, OR8B12, OR8A1, HTR3A, ZBTB16, VPS26B, RGPD4, C1QTNF5, RNF26, THY1, MFRP, USP2-AS1,
USP2, MCAM, NECTIN1, SENCR, FLI1, KCNJ1, KCNJ5-AS1, KCNJ5, ARHGAP32, TP53AIP1, ST3GAL4, PKNOX2, GLB1L3, NFRKB, APLP2, TMEM45B, ADAMTS15, ST14, PRDM10-DT, ADAMTS8, ZBTB44, SC5D, APOA5, TMPRSS13, FXYD2,
FXYD6, FXYD6-FXYD2, VSIG2, ESAM, NRGN, MSANTD2, HTR3B, TMPRSS5, CLDN25, ZW10, BACE1-AS, BACE1, APOA4, SIK3-IT1, APOA1, APOC3, CEP164, RNF214, PCSK7, LOC100652768, TAGLN, SIDT2, USP28, BARX2, NHERF4,
NLRX1, ABCG4, DRC12, VPS11, H2AX, C2CD2L, HINFP, DPAGT1, HMBS, HYOU1, MIR4492, UPK2, SLC37A4, CXCR5, BCL9L, CBL, SLC37A2, OR8G2P, PRDM10, MIR3656, RPS25, TRAPPC4, RPL23AP64, TRIM29, ZPR1,
BUD13, MIR4493, HSPA8, LOC341056, BSX, CLMP, GRAMD1B, LINC00900, TECTA, BCO2, TEX12, PTS, PLET1, IL18, TIMM8B, SDHD, FDXACB1, CFAP68, DSCAML1, TREH, PHLDB1, DDX6, KIRREL3, MPZL3, MPZL2,
SCN2B, JAML, CD3E, SCN4B, CD3D, CD3G, UBE4A, ATP5MG, SRSF11, JHY, UBASH3B, SLC25A37, IFT46, ARCN1, KLHL41, BBS5, FASTKD1, ANKK1, TTC12, NCAM1-AS1, MIR4301, DRD2, GRIK4, ZNF202, SCN3B,
PIH1D2, NKAPD1, CRYAB, DLAT, C11orf52, DIXDC1, HSPB2, HSPB2-C11orf52, POU2AF2, CADM1, TLCD5, POU2F3, LOC649133, LOC100131626, CRTAM, TMPRSS4, IL10RA, PHOSPHO2, CFAP210, PPIG, CERS6-AS1, DHRS9, CERS6, NCAM1, FDX1,
KBTBD3, AASDHPPT, PAFAH1B2, MIR34B, MIR34C, BTG4, CENATAC, LOC100132078, FAM86B1, POU2AF1, MIR4491, ALG9, PPP2R1B, FOXR1, LAYN, HOATZ, OAF, TTC36, TMEM25, SMIM35, SPC25, G6PC2, NOSTRIN, ABCB11, ARHGAP20,
ARHGEF12, SIK3, MSANTD4, LOC643923, SIK2, ACAT1, CUL5, POGLUT3, ELMOD1, LRP2, SLN, FAM90A2P, PTPRN2, C11orf87, ZC3H12C, RDX, DDX10, ALKBH8, CARD18, CASP4, KMT2A, KLHL23, PHOSPHO2-KLHL23, NPAT, GRIA4,
RAB39A, CASP1, CARD16, ETS1, ATM, EXPH5, POU2AF3, COLCA1, GLB1L2, CARD17P, CASP12, METTL5, SSB, CASP5, LOC392196, ZNF705D, SP5, LINC01124, MIR4300, KATNIP, C11orf65, PRCP, UBR3, SIRPB1, GUCY1A2,
GAD1, GORASP2, CCDC90B, USP17L3, EED, METTL8, DCAF17, MIR548AL, TMEM135, OPCML, PCF11, RAB30-DT, DDIAS, ANKRD42, SNORA70E, SART1, FAM181B, EIF1AD, CATSPER1, BANF1, CST6, TRG-AS1, NOX4, TLK1, MYO3B,
CCDC83, CREBZF, TMEM126B, TMEM126A, CCDC89, PICALM, USP17L7, CYBRD1, HIKESHI, USP17L2, FAM66D, SLC35F2, MIR4261, PRSS23, FZD4, LOC100506368, OR7E2P, DDI1, TYR, ATP6V1C2, TAF1B, NOL10, RAB30, TSGA10IP, ODC1,
SNORA80B, LOC643733, RAB38, GRM5-AS1, FOLH1B, TRIM77, DEFB130A, LOC100133267, DYNC1I2, SLC25A12, KCNF1, CCDC81, PDIA6, CYS1, KLF11, SF3B2, GAL3ST3, USP17L8, ADAMTS7P1, GOLGA6L10, CEP57, MTMR2, FAM76B, CTSC, METAP1D,
SYTL2, CPSF3, MIR1260B, JRKL, IAH1, ITGB1BP1, CCDC82, RRM2, GRM5, MIR4693, GRHL1, LOC100506274, GRASLND, CMPK2, RSAD2, RNF144A, HPCAL1, HAT1, DLX1, DLX2, ITGA6, ADAM17, JRKL-AS1, RAB1B, KLC2,
CD248, MTNR1B, YWHAQ, MIR708, MIR5579, IZUMO1R, PDGFD, HEPHL1, ENDOD1, PDK1, ME3, BRMS1, B3GNT1, RIN1, SLC29A2, CNIH2, YIF1A, TMEM151A, PACS1, LOC400940, GPR83, ANKRD49, MRE11, LINC00299, LINC00487,
FAT3, MIR4490, SRSF8, ID2, SMCO4, TRIM64B, LIPT2, MAML2, MIR139, PDE2A, SILC1, NKX3-1, SLC36A4, PPME1, PIWIL4, C11orf97, MED17, FUT4, AMOTL1, TAF1D, SNORA40, SNORA18, SCARNA9, SNORA32, SNORD5,
SNORA25, SNORD6, SNORA8, CEP295, SNORA1, BKGD, MIR1304, KCTD9, UBTFL1, DOCK5, VSTM5, CWC15, KDM4D, KDM4E, NKX2-6, PLEKHB1, DEUP1, COA4, MRPL48, PAAF1, SESN3, RELT, CDCA2, KCNE3, ARAP1,
SOX11, GNRH1, NPAS4, MRPL11, NEFL, NEFM, LINC01249, STC1, TPBGL, NAALAD2, CHORDC1, KIDINS220, RAB6A, MIR4696, DNAJB13, POLD3, P2RY6, P2RY2, PGM2L1, ASAP2, ADAMDEC1, ADAM7, NEU3, ARRB1, MIR326,
UCP2, UCP3, ZDHHC24, CCDC87, PANX1, TENM4, ACTN3, CTSF, FAM168A, CHRDL2, LINC01304, FAM66E, ARHGEF17, C2CD3, RBM4B, PHOX2A, INPPL1, FOLR2, NARS2, MBD1, CFAP53, CXXC1, ATG16L2, STARD10, MIR4692,
MIR4320, MYO5B, SKA1, OR2AT4, RBM4, RBM14, CCS, RBM14-RBM4, XRRA1, RNF169, EMSY, LRRC32, CLPB, BBS1, MBOAT2, FOLR3, FOLR1, PELI3, SPTBN2, SPCS2, MIR1539, RPL17, SNORD58A, SNORD58B, SNORD58C,
SCARNA17, C18orf32, RPL17-C18orf32, ACAA2, MAPK4, SLCO2B1, WNT11, ENTPD4, MRO, LOC283214, ME2, ELAC1, PXDN, R3HCC1, TNFRSF10A-DT, RPS3, SNORD15B, SNORD15A, KLHL35, LIPG, KCNG2, SLC66A2, TXNL4A, HSBP1L1, LAMTOR1,
ANAPC15, DPP3, LINC01630, B3GNT6, OMP, CAPN5, P4HA3, C8orf58, SORBS3, BIN3-IT1, EGR3, PDLIM2, NARS1, FECH, ONECUT2, ST8SIA3, BIN3, CCAR2, GDPD4, BOD1L2, LINC-ROR, ZBTB7C, TPO, TNFRSF10A, TNFRSF10B,
THAP12, SERPINH1, MOGAT2, MAP6, GDPD5, LOXL2, LOC100507156, CHMP7, CTDP1, ALLC, MYO7A, MYT1L-AS1, TSKU, MEX3C, SS18, LINC00305, TXNL1, PEBP4, SERPINB8, GUCY2EP, MIR3165, HMSD, C8orf48, SERPINB10, PSMA8,
RCE1, LRFN4, LRTOMT, MMP13, SFTPC, REEP4, LGI3, LOC100505549

Low copy number (1692):
COL27A1, COPS9, FCN2, FCN1, MIR3689D2, MIR3689D1, MFF, PKD1L3, MIR3689C, MIR3689B, MIR3689A, MIR3689F, MIR3689E, ZFP3, ADGRG7, FKBP7, MIR1258, CWC22, ERV3-1, BRD3OS, RNU6ATAC, UBAC1, ENTR1, PMPCA, LCN9,
SOHLH1, TMEM250, LCN1, OBP2A, LINC01502, PAEP, C9orf163, INPP5E, SEC16A, MIR4268, CHPF, TMEM198, MIR3132, MIR3131, TTLL4, WNT6, WNT10A, SLC4A3, CYP27A1, OBSL1, CNOT9, STK36, SLC23A3, PRKAG3, RNF25,
ASIC4, DNPEP, SLC11A1, VIL1, CTDSP1, MIR26B, PLCD4, CRYBA2, ABCB6, CFAP65, ZNF142, INHA, ZFAND2B, STK11IP, DES, IHH, USP37, LOC100129175, FEV, GMPPA, RETREG2, SPEG, BCS1L, LINC00608, MIR375,
CDK5R2, MIR153-1, RESP18, STK16, DNAJB2, GLB1L, ANKZF1, ATG9A, PTPRN, TUBA4A, TUBA4B, LINC01116, MIR1246, HOXD4, HOXD1, HOXD3, MIR10B, HAGLR, SCRN3, CIRSR, SP9, LINC01305, RAPGEF4-AS1, CDCA7, MAP3K20-AS1,
SP3, LHX2, MIR601, CRB2, GAPVD1, OR1L4, ZBTB26, MIR600HG, ZBTB6, MIR600, STRBP, OR1J4, OR1J2, OR1J1, OR1L8, OR1N2, OR1N1, OR1L3, GPR21, CNPPD1, OR1L1, MYMK, RPL7A, CACFD1, ADAMTS13,
SURF1, SURF2, SURF4, SURF6, MED22, SNORD36A, SNORD36C, SNORD36B, STKLD1, SNORD24, REXO4, SLC2A6, GTF3C4, FAM163B, OBP2B, GBGT1, TTF1, UCK1, DBH, SNORD62B, SNORD62A, PRRC2B, SARDH, PLPP7, HNRNPA3,
IFT70A, RBM45, MIR3128, NFE2L2, IFT70B, SLC25A25-AS1, PTGES2-DT, PTGES2, ODF2, BBLN, COQ4, SLC27A4, TRUB2, MIR219A2, MIR219B, CERCAM, SWI5, URM1, GOLGA2, GOLGA8B, MED27, MOB4, HSPD1, HSPE1-MOB4, HSPE1,
MARS2, COQ10B, SF3B1, RFTN2, COL3A1, MIR561, MIR3606, MIR1245A, MIR1245B, NABP1, ZSWIM2, PCGEM1, NEMP2, DIRC1, ANKAR, MIR3129, ORMDL1, MFSD6, ASNSD1, COL5A2, INPP1, PMS1, SLC40A1, MSTN, HIBCH,
NHEJ1, ZMYND19, C8G, LCN8, LCNL1, CLIC3, PTGDS, LCN15, LCN12, PAXX, DPP7, DIPK1B, SNHG7, LOC100128593, LCN6, SNORA17A, SNORA17B, LCN10, ENTPD8, NSMF, NOXA1, CCDC183, CCDC183-AS1, TMEM141, DPH7,
ARRDC1-AS1, ARRDC1, LRRC37A5P, GNG10, UGCG, MIR4668, SHOC1, SUSD1, GLE1, ENTPD2, MAN1B1-DT, LINC02908, FUT7, UAP1L1, NPDC1, ABCA2, MAN1B1, SAPCD2, OR2K2, MRPL41, PNPLA7, DDX31, BARHL1, CHRNA1, OR13D1,
LOC286367, OR13C9, PPP3R2, RNF20, KLF4, OR13C4, OR13F1, RABEPK, HSPA5, OR13C3, OR13C8, KIF12, AMBP, EVX2, HOXD13, HOXD8, HOXD9, HOXD-AS2, HOXD12, HOXD10, HOXD11, ANAPC2, RNF208, TMEM203, NDOR1,
CIMIP2A, RNF224, SLC34A3, CYSRT1, STPG3-AS1, TUBB4B, TPRN, SSNA1, STPG3, NRARP, NELFB, ZER1, RAD23B, NRON, SMC2, FAM78A, SLC25A25, NAIF1, EEIG1, DPM2, PIP5KL1, MIR2861, CDK9, MIR3960, FPGS,
ST6GALNAC4, ST6GALNAC6, CFAP157, MIR3911, PTRH1, STXBP1, TTC16, SH2D3C, TOR2A, RPL12, SNORA65, ZNF79, NAB1, PGAP4, MIR455, C9orf78, AIF1L, QRFP, EXOSC2, SH3GLB2, DOLK, SPOUT1, TBC1D13, ENDOG, PHYHD1,
LRRC8A, PRDM12, ZBTB34, ZBTB43, CRAT, MIGA2, GMPS, DYNC2I2, SPTAN1, MIR933, ATP5MC3, ATF2, NUP35, FRZB, NEUROD1, MIR4437, DNAJC10, WDR75, FRRS1L, ACTL7B, ACTL7A, MIR32, TMEM245, ABITRAM, TXN,
TXNDC8, ZNF618, TTN-AS1, PJVK, LOC401557, MIR4669, WDR5, CXCR2, CXCR1, GLT6D1, KCNT1, CAMSAP1, GPBAR1, AAMP, PNKD, CATIP, TMBIM1, FARSB, UBE2E3, MTX2, OLA1, MAP3K20, LOC100129034, LHX6, ADGRD2,
NR5A1, MRRF, RBM18, MORN5, NDUFA8, GOLGA1, ARPC5L, RPL35, WDR38, MIR181B2, MIR181A2, MIR181A2HG, SNORD90, OR5C1, OR1K1, MEGF9, OR1B1, OR1Q1, CDK5RAP2, OR1L6, PTGS1, RALGDS, POMT1, CFAP77, AGPS,
CELP, PRKRA, CIZ1, MIR199B, MIR3154, LINC00474, C2orf66, GTF3C3, LOC100130452, ITPRID2, ZDHHC12, LOC100506100, PKN3, CARF, WDR12, TFPI, MYO1B, GULP1, AKAP19, RXRA, POLE3, ALAD, HDHD3, SLC46A2, BSPRY,
C9orf43, SLC31A2, FKBP15, PRPF4, RNF183, CDC26, MIR602, EHMT1, KCNE4, AGPAT2, FBXW5, EGFL7, MIR126, LRRC26, MIR3621, AJM1, EDF1, MAMDC4, RABL6, MIR4479, PHPT1, MIR4292, GRIN1, MIR4674, TRAF2,
FAM225A, NUP214, ECPAS, TMEFF1, CAVIN4, MSANTD3-TMEFF1, CAVIN2, WIPF1, NIPSNAP3A, NIPSNAP3B, FKTN, TAL2, TMEM38B, FSD1L, SLC44A1, TEX10, SCAI, BAAT, ZNF189, MRPL50, ALDOB, LNPK, PLEKHA3, LOC100288842, PSMD5,
PPP6C, TMEM268, ATP6V1G1, NTMT1, ASB6, PTGES, TOR1A, TOR1B, ENG, AK1, MIR4672, NIBAN2, MVB12B, LRSAM1, BRINP1, LINC00963, RUFY4, CXCR2P1, SET, CTNNAL1, GOLGA8A, GPR155, ACSL3, CCDC180, SLC35D2,
GPR107, NCS1, ZNF782, LOC100132781, ZNF510, LOC441455, HABP4, PRXL2C, ZNF367, LOC100272217, LINC02913, IER5L, KYAT1, NUP188, ASS1, FAM171B, ANGPTL2, DOLPP1, SORCS1, GTF3C5, XPA, NCBP1, ANP32B, HEMGN, TRMO,
FOXE1, TRIM14, NANS, SETX, MIR3074, MIR24-1, MIR27B, MIR23B, MIR2278, FBP2, FBP1, MIRLET7F1, MIRLET7A1, MIRLET7D, SLC71A2, LINC02603, NUTM2F, MIR4291, BARX1, PTPDC1, NINJ1, FAM120AOS, HNRNPK, QNG1, MIR7-1,
SLC28A3, MOGAT1, ELP1, PPP1R26-AS1, EPHA4, OLFM1, TTN, ARPC2, CCDC140, LEPROT, LEPR, CHN1, SPACA9, ZFP37, NEK6, OLFML2A, SNORA70C, PBX3, MAPKAP1, PDCL, RC3H2, ADAMTSL2, NTNG2, LOC100130691, CD28,
TLR4, PDE11A, TRIM32, DNM1, CCDC150, STK17B, PTPN3, OSGEPL1, ICA1L, CEL, GGTA1P, SLC39A10, RGS3, WDR31, MRPL44, SERPINE2, SLC31A1, LOC646736, H3P6, MSANTD3, RELN, CUTALP, PHF19, STX17-AS1, SGPP2,
LOC100128361, SNORA84, ANKRD19P, MIR3651, BICD2, LINC00475, NOL8, FGD3, OGN, GRIN3A, OMD, CALCRL, LOC100130451, UGT3A1, LOC100128076, FBXW2, ALG2, SEC61B, C9orf50, GARNL3, SLC2A8, C5, SUGT1P4-STRA6LP-CCDC180, LOC100499484, GAS2L1P2,
CTSV, NCKAP1, SUSD3, STX17, IPPK, XRCC5, ERP44, PECR, TMEM169, LINC01963, FN1, ATIC, IGFBP5, RPL37A, TNS1, SPATA31D5P, SPATA31D4, UBQLN1, IDNK, PSMB7, TUT7, ISCA1, SPATA31D3, SPATA31D1, GAS1,
LOC100506834, BOLL, LOC158434, HSD17B3, CDC14B, FIBCD1, FUBP3, PTPA, TM4SF20, FSIP2, TDRD7, AK8, CCL20, MIR5703, SLC19A3, MUSK, MIR4776-2, MIR4776-1, MIR4478, GFI1B, MAP2, RPE, MYL1, CRYGA, IDH1-AS1,
IDH1, PLEKHM3, MIR4775, FZD5, METTL21A, CRYGB, CRYGC, CRYGD, CCNYL1, TMOD1, MIR3130-1, MIR3130-2, CMKLR2, ADAM23, SNORD11, NOP58, SNORD70, SNORD11B, LOC200726, EEF1B2, SNORA41, SNORD51, FASTKD2, ZNF804A, STAT4,
FANCC, PPP1R1C, LOC100132077, ZNF169, FAM120A2P, RMI1, GKAP1, PPP1R26, BZW1, LOC100507140, TYW5, MAIP1, KCTD18, AOX1, HYCC2, CFLAR, CFLAR-AS1, NACC2, TSC1, KIF27, NR6A1, SATB2-AS1, SATB2, RABGAP1, ADCY2,
RAPGEF1, ICOS, CTLA4, LCN2, MIR147A, FAM117B, ZC3H15, GLS, MIR5702, INIP, SCG2, GSN, WDFY1, AP1S3, NDUFS1, GCSHP3, FAM225B, KANSL1L, ACADL, CNTRL, RAB14, CASP8, TRAK2, TRAF1, ASPN,
MIR548F2, NR4A3, MIR4439, TTLL11, SLC71A3P, TNFSF15, LOC100505478, LINC02907, PSMD7, GADD45G, MIR4290, PRRX2, LOC286238, MIR4289, CKS2, MIR3153, S1PR3, LINC01501, ANKS6, LINC00607, GALNT12, NAA35, TNP1, IGFBP2, LOC494127,
LINC02872, CTSL, LOC286370, LINC00092, TMEFF2, LOC151484, GPR55, LOC151475, CAB39, FNBP1, SLC19A4P, CUL3, CDK20, SPATA31E1, CTSLP8, LOC392364, B3GNT7, SNORD82, SNORA75, SNORD20, PTH2R, PIKFYVE, CREB1, TLE1, SUMO1,
NQO1, NOB1, TSTD2, MIR1538, FZD7, NRP2, MDH1B, ZDBF2, LDHD, ZNRF1, MLKL, CPO, ZFP1, CHST5, MIR4719, GABARAPL2, STRADB, CDK15, TMEM237, PTGR1, ZNF483, DUSP19, ITGA4, CERKL, FAM120A,
WNK2, PHF2, MRPS2, PIERCE1, SPATS2L, AOX2P, SGO2, NDUFB3, NIF3L1, CLK1, PPIL3, CASP10, ORC2, PAX3, COL5A1, BRD3, HCCAT5, ABO, TNFSF8, CYP20A1, ANKRD44, PSMD1, HTR2B, C2orf72, SNX30,
IRS1, STOM, COL4A3, CLEC18C, HSBP1, HSDL2, SPATA31C2, DNLZ, CARD9, ZNF484, INVS, RAPH1, VPS4A, TMED6, NIP7, COG8, PDF, TERF2, SDR42E1, EML6, RALGPS1, LINC00471, TGFBR1, MIR1471, COPS7B,
NPPC, PDE6D, PTMA, NFIL3, TEX44, LOC100129316, TMEM156, SPTLC1, TBC1D2, MON1B, WHRN, SLC16A14, SECISBP2, SPATA3-AS1, INO80D, DDX19B, GOLM1, VWC2L-IT1, RASEF, ARMC9, PLPPR1, MIR4777, TNC, ROR2, CTSL3P,
LOC100129617, C2orf80, LOC158435, ABL1, AUH, FA2H, DAW1, AGFG1, LOC100506172, EXOSC6, UNC80, NUCLEOLIN, LANCL1, LOC100507443, SMG1P7, SPATA3, DYNLRB2, MIR140, NFAT5, MIR2355, RFWD3, TMEM170A, ADAT1, KARS1, TERF2IP,
MPP4, CATSPERT, C2orf69, LOC389765, MARVELD3, TAT, CHST4, ZNF821, ZNF19, ZNF23, IST1, ATXN1L, SNORA70D, PHLPP2, SNORD71, ABI2, BARD1, MIR4670, NYAP2, DNAJC25, DNAJC25-GNG10, LPAR1, FLACC1, MIR1972-2, MIR1972-1,
DKFZP434A062, GPSM1, SNAPC4, NXNL2, MAF, CYLC2, IKZF2, HSD17B2, MIR3910-1, MIR3910-2, VWC2L, LMX1B, ITGAV, EDC4, NRN1L, SLC12A4, DPEP3, CTRL, PSMB10, LCAT, DIRAS2, ENKD1, C16orf86, THAP11, NUTF2,
FCSK, LOC100506083, DDX19A, ST3GAL2, LOC440173, SNORD111, SNORD111B, COG4, SF3B3, CLEC18A, MIR4720, AKNA, NFATC3, ESRP2, KLF6, TXNL4B, PTBP3, SMARCAL1, CHTF8, HAS3, CFDP1, ITM2C, FAM124B, RAPGEF4, CLEC3A,
LOC441454, CYB5B, AARS1, FBXO36, GAN, RHBDD1, AOPEP, ALS2, CMTR2, SP140, AP1G1, NUDT7, PSKH1, MIR3182, ECM2, NEU2, MIR4673, CENPP, ACD, PARD6A, ARL4C, MSL3B, HJURP, SPP2, LOC100286922,
ZNF883, DIRC3, CTRB2, ERBB4, WDR59, SNTB2, DHODH, ECEL1, ALPP, SYCE1L, GLG1, SHC3, UNQ6494, PLA2G15, DPEP2, GFOD2, ORM1, CENPT, IL34, SPHKAP, UTP4, CMC2, CENPN, USP20, LHX3,
DOCK10, BMPR2, TLE4, KIAA1958, ATMIN, MIR1233-2, MIR1233-1, CTRB1, CARMIL2, CPS1, CPS1-IT1, BCO1, TMEM231, DAB2IP, ALPI, PMFBP1, ANKRD36, EIF4E2, TIGD1, CHRNG, CHRND, MIR5001, SNORC, SCARNA5, SCARNA6,
SAG, ADAMTS18, GCSH, UGT1A1, DELEC1, ERCC6L2-AS1, ABCA1, OR13C5, OR13C2, TOR4A, DNAJB3P, NMUR1, SLC7A6, ECEL1P2, ERCC6L2, CORO2A, TUBBP5, SEMA4D, SPIN1, DDX28, TANGO6, TRIP12, RANBP10, TSNAXIP1, C9orf153,
NTRK2, MTSS2, QSOX2, KLHL36, PDXDC2P-NPIPB14P, SP100, USP40, FTCDNL1, PIMREG, SP110, AIPL1, HECW2, KCNJ13, GIGYF2, ATG16L1, EFHD1, DAOA, DAOA-AS1, CCDC141, LOC100507346, SLC7A6OS, WFDC1, SMPD3, ASTN2-AS1, SEMA5A,
SVEP1, DUS2, ADAMTSL3, ALOX15P1, C17orf100, MIR4520-1, MIR4520-2, SLC13A5, WWP2, VAT1L, ACKR3, COPS8, C9orf152, CLMB, MIR1910, DGKD, MTHFSD, FOXC2, FLJ30679, MLYCD, COL4A4, AGTPBP1, VPS13A-AS1, CEP78, FOXB2,
ZNF594, USP6, GINS2, MIR548AU, UGT1A8, UGT1A9, UGT1A4, UGT1A5, UGT1A6, UGT1A7, UGT1A3, UGT1A10, ZNF232, EPB41L4B, RFK, RPSAP9, NGEF, PCA3, RPAIN, MIS12, DERL2, LOC728392, C1QBP, GBX2, ASB18,
RABEP1, KIAA0753, TXNDC17, MED31, PDE1A, HSDL1, DNAAF1, CIBAR2, ZDHHC7, OSBPL6, ZFP90, VAC14-AS1, C16orf46, ABCA12, MREG, HP, HPR, MIR5093, MEAK7, COTL1, DRC11, LOC400558, SLC22A31, CDH15, LAMC3,
SPATA2L, ZNF276, VPS9D1-AS1, SPATA33, VPS9D1, CHMP1A, CDK10, MPHOSPH6, DPEP1, CNTNAP4, DENND1A, FOXL1, CYBA, IL17C, MVD, PSAT1, CTNNA1, C9orf40, CARNMT1, PITPNM3, SNAI3, IARS1, GABBR2, KCNG4, LOC400548,
XAF1, FOXF1, LOC146513, CDH13, LINC00304, EMC8, LINC00917, VPS13A, LINC00311, LOC727710, MIR5189, ZFPM1, ZNF462, SNORD68, BACC1, BCL6B, MIR497, RNASEK, MIR195, SLC16A11, SLC16A13, ALOX12, LOC100506713, RNASEK-C17orf49, MIR497HG,
CLEC10A, ASGR2, MAP1LC3B, PLSCR3, ACADVL, MIR324, ELP5, PHF23, DVL2, CTDNEP1, GABARAP, CLDN7, SLC2A4, FANCA, ASGR1, YBX2, NLGN2, TMEM256-PLSCR3, TMEM256, BCAR1, LINC01107, PALM2AKAP2, TRPM6, ACSF3, PRLH,
RAB17, PAPPA, INPP5D, PRMT7, RNF222, RPL26, NUP88, SLC25A35, ARHGEF15, RANGRF, LOC100128288, KRABD2, MBTPS1, STAT1, GSE1, CRISPLD2, WSCD1, KIAA0513, MYLK4, FBXO39, ZFAND5, FLJ20518, ALDH1A1, ALOX12P2, TNK1,
GPS2, EIF5A, NEURL4, ACAP1, LOC286359, ALPG, TNFSF13, VAC14, TNFSF12, TNFSF12-TNFSF13, ASB1, CDH3, SLC35G6, POLR2A, ZNF469, SPDYE4, CCDC42, RBM44, ZNF778, GDA, VAMP2, BORCS6, MIR4521, DLG4, TMEM107,
SPG7, C16orf95, CNTROB, MFSD6L, SCIMP, CHRNB1, SPEM2, SPEM1, TMEM102, FGF11, TMEM95, CDT1, APRT, ESPNL, FLJ43879, SCLY, LOC151174, PER2, LOC643387, HES6, IFT54, TRAPPC1, CARD19, ZBTB4, KCNAB3,
SCARNA21, CHD3, LOC284023, OSGIN1, NMRK1, RORB, CALB2, NDEL1, NECAB2, PRSS56, TMEM88, KDM6B, NAA38, CYB5D1, GNAQ, RPL29P2, NLRP1, SNAI3-AS1, LOC283922, FENDRR, MIR204, DIS3L2, COL6A3, CDH1, TEKT1,
EFNB3, DNER, CHST6, FRMD3, USP10, ZBTB20, LINC01060, ZC3H18, PGAP1, C9orf57, CPNE7, PER1, AURKB, CACNA1B, HES7, ALOX12B, MIR4314, PIK3R5, GUCY2D, ALOXE3, ELAC2, LOC100130950, PIK3R6, PABPN1L, TRAPPC2L,
MYH10, MIR4441, KCTD11, KLHL30, MIR2467, ILKAP, PFAS, RNF166, PTCH1, TRPM8, MIR4269, PGM5-AS1, MAGOH2P, SCO1, ADPRM, MYH3, PLXNA4, WRAP53, SNORD10, SNORA67, SNORA48, EIF4A1, SENP3-EIF4A1, SENP3, SPIRE2,
TUBB3, MC1R, CENPBD1P, TCF25, TWIST2, DEF8, CFAP52, LINC00324, LOC100287036, CEMIP2, CTC1, PRDM7, ALOX15B, PTAR1, CFAP95-DT, MAMDC2-AS1, ZCCHC14, PABIR1, MARCHF4, JPH3, LOC150935, PRKACG, MYH1, MGC16025, TMEM220,
SMC5-DT, ABHD17B, CA5A, COX4I1, TMEM252, ANXA1, PCLO, BANCR, ENTREP1, MPDU1, CD68, AFG3L1P, C9orf85, PIRT, PLCG2, TMEM238L, GLP2R, UBE2F, GNA14, OSTF1, PID1, PRUNE2, LINC00670, DHX33, PP14571,
MIR149, RNPEPL1, MYH4, SLC7A5, SMC5, KLF9, PGM5, SP140L, URAHP, GAS8-AS1, DRC4, RAMP1, MIR4440, KLHDC4, UBE2F-SCLY, DYTN, SLC38A8, DUSP28, CAPN10, LOC200772, MYOCD, AGXT, MAB21L4, PRSS3P2, OR6B2,
OR6B3, PRR21, TAF1C, SOX15, SH3BP4, KCNJ18, KCNJ12, CCDC144NL, CFAP95, MYH13, STK25, BOK, TBC1D28, DNAH2, MYH2, GPC1, GPR35, MIR4786, GALNS, TXNRD1, EID3, DHRS7C, CDRT15L2, PDCD1, RTP5,
RCVRN, MLPH, DHRS7B, RPL13, ALOX15, CCDC144CP, TJP2, CBFA2T3, SEPTIN2, NDUFA10, DBNDD1, SLC47A1, NEU4, ATG4B, THAP4, DNAH7, ANO7, MTERF4, HDLBP, B9D1, RNF112, MIR1180, MFAP4, MAPK7, EVPLL,
FOXO3B, ZNF286B, HS3ST3A1, OTOS, EPN2-IT1, EPN2-AS1, STX8, MYH8, GAL3ST2, D2HGDH, PPP1R7, ALDH3A2, ATP2C2, SAT2, SACK1G, TRIM16L, CLEC18B, KRT17P5, AKAP10, USP43, SLC47A2, NATD1, LINC02693, KRT16P3, COL15A1,
FBXW10, TVP23B, ING5, DTYMK, AQP12B, AQP12A, GCNT1, FXR2, SHBG, FXN, MIEF2, SMCR8, LLGL1, FLII, ALKBH5, TMEM11, PRPSAP2, PLCL1, PLD6, LRRFIP1, COPS3, EPN2, KLF7, ANKMY1, DAPK1,
FAM27B, ATP1B2, FARP2, TRPM3, SHMT1, TOP3A, NTN1, ULK2, PTGER4P2-CDK2AP2P2, ARHGAP44, MGST2, SPAG16, FLCN, KIF1A, MIR4722, MED9, RASD1, AQP7P1, ZNF18, MIR744, CDYL2, MPRIP, PTCHD1-AS, FAM106C, ZNF287,
ZNF624, VMO1, PASK, PSMB6, PLD2, C17orf107, GLTPD2, MINK1, CHRNE, TM4SF5, ENO3, INCA1, CAMTA2, GP1BA, PFN1, RNF167, SLC25A11, SPAG7, SLC52A1, KIF1C, EYA2, DNAH9, SYK, TMC1, ATPAF2,
DRG2, MYO15A, MIR1288, UBB, CENPV, ZFHX3, MIR33B, SREBF1, SMCR5, DRC3, NOTCH1, SLC5A10, ZMYND15, MED11, CXCL16, ARRB2, HYDIN, PIGL, MGC12916, CDRT15, SNORD65, TRPV2, SNORD49B, SNORD49A, MAP2K3,
SNHG29, LOC339166, MEIS3P1, TOM1L2, ORM2, BANP, SPECC1, NT5M, PELP1, CTU2, ZSWIM7, LRRC75A, GID4, TBC1D26, CDRT15P2, ALDH3A1, ADORA2B
